Organism: Homo sapiens
Source: Harmonizome dataset GO Molecular Function Annotations 2025
Set type: molecular function
Association: gene-molecular function associations from curated gene annotations
Measurement: association by literature curation

Genes (7):
INPP5F, SACM1L, PTEN, INPP5K, SYNJ1, OCRL, SYNJ2

Gene list: phosphatidylinositol phosphate phosphatase activity
Catalysis of the reaction: phosphatidylinositol phosphate(n) + H2O = phosphatidylinositol phosphate(n-1) + phosphate. This reaction is the removal of a phosphate group from a phosphatidylinositol phosphate. (Gene Ontology, GO_0052866)
Link: http://amigo.geneontology.org/amigo/term/GO:0052866
